Organism: Drosophila melanogaster
Source: Gene Ontology annotations
Aspect: biological process
Evidence codes: IEA electronic annotation; ISS sequence or structural similarity

Genes annotated directly (1):
- CG7272 (uncharacterized protein): involved in, ISS

Genes annotated directly: involved in, IEA (17):
CG1208, CG8837, CG33281, CG8249, CG3285, CG14606, CG33282, CG15408, CG4607, CG1213, pippin, CG6484, slv, sut4, Tret1-2, CG15406, nebu

Further genes annotated to more specific terms (19):
CG14605 CG17929 CG17930 CG31100 CG32053 CG32054 CG6293 CG6901 CG7882 Glut1 Glut3 MFS3 Smvt Srg2 sut1 sut2 sut3 Tret1-1 Ugalt

GO term: carbohydrate transmembrane transport
The process in which a carbohydrate is transported across a membrane.
Identifier: GO:0034219
Synonyms: carbohydrate membrane transport; transmembrane carbohydrate transport
Parent terms: is a carbohydrate transport; is a transmembrane transport
Child terms with annotated genes: monosaccharide transmembrane transport (21); carbohydrate import across plasma membrane (1)
